# positive regulation of MAPK cascade

Organism: Candidozyma auris
Source: Gene Ontology annotations
Aspect: biological process
Evidence codes: IEA electronic annotation

Any process that activates or increases the frequency, rate or extent of signal transduction mediated by the MAPK cascade.

Genes annotated directly (1):
- B9J08_003344: acts upstream of or within, IEA

Further genes annotated to more specific terms (5):
- CDC25
- B9J08_001227
- RAS1 (Ras family GTPase RAS1)
- B9J08_000984
- B9J08_005450

Identifier: GO:0043410
Synonyms: positive regulation of MAP kinase cascade; positive regulation of MAP kinase kinase kinase cascade; positive regulation of MAPKKK cascade; positive regulation of mitogen activated protein kinase kinase kinase cascade; positive regulation of mitogen-activated protein kinase cascade; positive regulation of mitogen-activated protein kinase kinase kinase cascade
Parent terms: is a regulation of MAPK cascade; is a positive regulation of intracellular signal transduction
Regulates: positively regulates MAPK cascade
Child terms with annotated genes: positive regulation of pheromone response MAPK cascade (3); positive regulation of p38MAPK cascade (2)
